Organism: Arabidopsis thaliana
Source: AGRIS AtRegNet

Confirmed direct targets, PMID 25533953 (2):
- PHB (Homeobox-leucine zipper family protein / lipid-binding START domain-containing protein)
- REV (Homeobox-leucine zipper family protein / lipid-binding START domain-containing protein)

Transcription factor: NF-YB2 (AT5G47640)
